Organism: Candida parapsilosis CDC317
Source: Gene Ontology annotations
Aspect: molecular function
Evidence codes: IEA electronic annotation

Genes annotated directly (1):
- CPAR2_203440: enables, IEA

GO term: formate dehydrogenase (NAD+) activity
Catalysis of the reaction: formate + NAD+ = CO2 + NADH.
Identifier: GO:0008863
Parent terms: is a oxidoreductase activity, acting on CH or CH2 groups, NAD or NADP as acceptor
